Set: miRNA expression variant WBPhenotype:0001779
Species: Caenorhabditis elegans
Database: WormEnrichr library Phenotypes WormBase 2018
Set type: genes associated with a phenotype

Genes (31):
rack-1, lin-28, T07D3.11, xrn-1, tiar-2, glp-4, alg-2, F53H4.6, vbh-1, daf-12, let-7, rbm-28, puf-9, flh-3, C05G5.7, fem-3, ncbp-2, drsh-1, zim-3, T07D3.10, eif-6, imph-1, cat-1, flh-2, pup-2,
alg-1, dcr-1, pash-1, pdr-1, xrn-2, flh-1
